Transcription factor: ZNF383 (zinc finger protein 383)
Species: Homo sapiens
Database: ChEA3 tissue library, colon
Content: genes co-expressed with the factor in samples of this tissue

Co-expressed genes (300):
ZNF382, ZBTB8B, ZNF891, RP11-307A17.2, MYLK3, RPS6KA5, SLC35E3, ZNF793, SAG, ZNF26, FRRS1L, PGBD4, ZNF850, RP11-586D19.1, CCDC122, ZNF506, SSTR2, TMEM192, SHISA9, ZNF426, TSPAN10, FAM228B, NANOG, CFAP74, FAM221A,
MTO1, WDR31, WDPCP, HNRNPA1P54, ZNF554, HELB, ZNF347, WTIP, KCNB1, CA5A, ZNF445, CYP4F8, ATXN3, ZNF527, SLC36A2, TTC7B, ZNF726, KIAA2012, FTO, YIPF4, ZNF765, ZBTB8A, INTU, SVOP, ZSCAN30,
SCAND2P, KYNU, CTC-539A10.7, CLN5, AC110926.4, CRX, ASB3, TRIM72, TMEM212, NEDD4, HTN1, KLRD1, ZNF774, DNAL1, ZNF766, GABPB2, ZNF665, USP8, CYB5R5, KIAA1328, FAM227A, NPFFR1, RP11-169L17.3, ADAMTSL3, TRIM73,
CEACAM22P, CFAP97D1, FAM153CP, TRMT9B, CCDC125, C2orf92, MCF2L2, ZNF8, FAM241A, RP11-624J6.2, ZNF583, ZNF101, NKAP, CACNA1A, ADAM32, C5AR2, RNF115, OLA1P3, ZNF562, ZNF791, LRCH3, C2orf81, TCF23, FRK, PKD1L2,
CFAP92, RP5-1000K24.2, CTD-2521M24.4, KIF6, CFAP251, LRRC57, METTL21A, GALR1, SLC27A5, CA5B, TPTE2P2, MLANA, CNKSR3, TMEM45A, ACBD7, RP11-58E21.1, LDHAL6CP, XKR4, P2RX5-TAX1BP3, ZNF713, KIR3DX1, AC156455.2, CYP1A2, WHAMMP3, FLG2,
CCDC144A, MIPOL1, AGO3, RPAP2, ZFP14, AS3MT, MORC4, MORN3, SEC14L6, SCD5, ODF2L, ZNF670-ZNF695, DENND2C, DNAAF1, MAB21L3, RILPL1, SLC47A1, HTN3, MTRFR, KCNG4, ZNF385C, SLC19A4P, CHST12, STK33, TMEM116,
AP4S1, CYSLTR1, RHD, RP11-77H9.1, ZNF788P, YWHAQP5, CYP3A43, KCNJ6, RIPPLY3, C15orf40, GTF2IP7, ZNF431, MAGI2, TAF8, CTD-2554C21.2, TERB1, MPV17L, OPA3, NME7, AP1M1, ORAI2, FGF13, EYS, CSPG4P12, PLA2G2C,
ARL10, TOGARAM2, TCTN1, CCDC30, C12orf76, ORC4, ZNF19, C8orf34, SLC7A14, PCDHA4, AL354828.1, CACNG8, FAM221B, DMC1, SLC26A8, RP11-570L14.1, SLC4A8, UNC80, ZNF490, PPIAL4G, AC111200.2, RAD51D, PLEKHD1, ZNF70, HNRNPA1P40,
XPNPEP3, SFXN2, PARP15, ZNF675, GRAMD4P3, CFAP221, ZDHHC15, NOS2P3, ADGRD2, ZNF605, ZNF470, GEMIN6, CIMIP5, ZNF66, RP11-74M13.4, CATSPER2, HINFP, AL023806.1, SLC16A10, KCNA7, ZFP82, CYP46A1, ZNF829, LIN28A, OPRM1,
OR7D2, TMEM78, STAC2, CYP17A1, ASTN2, CSMD3, ZNF419, EFCAB12, PXMP4, DRC8, TMEM213, FAM186A, ADCY2, CA14, SRD5A1, TNFRSF9, LLNLF-187D8.1, NPAP1, AC005176.2, ARHGAP28, GTF2IRD2, TEX9, ZNF225, PPP5D1P, SLITRK5,
CFAP69, GFOD2, ZNF667, PCDHGA6, RP11-231P20.2, ASPA, ATP6V0A2, PLEKHA5, CFAP107, SRGAP1, CTD-2311M21.2, CA6, ZNF333, PDE4DIP, CFLAR, PAAF1, LCLAT1, AACS, FBXO48, SLC1A6, CCDC90B, EFCAB6, AP006285.1, AP006285.2, LYRM4,
ASB18, BEND2, LYRM7, FAM74A4, ZKSCAN3, GOLGA6L22, RBM22P2, MYCBPAP, SV2B, CCL16, HAP1, AC017081.1, AC017081.3, NEGR1, ZNF480, ABRAXAS1, LAMB4, CCDC38, CNR2, MGAT4C, PUS7L, RILPL2, MAS1, PRND, TMC2
